pilocarpine
Homo sapiens, DSigDB

Evidence: approved drug, PubChem bioassay activity

Targets (6):
- CHRM3 (cholinergic receptor muscarinic 3)
- CYP2C19 (cytochrome P450 family 2 subfamily C member 19): Potency 7.9433 uM
- CYP2C9 (cytochrome P450 family 2 subfamily C member 9): Potency 15.8489 uM
- CYP3A4 (cytochrome P450 family 3 subfamily A member 4): Potency 15.8489 uM
- MAPT (microtubule associated protein tau)
- RGS4 (regulator of G protein signaling 4): Potency 26.6795 uM
